microRNA set: GUCAAGA
Species: Mus musculus
Database: miEAA, miRBase Seed family mature

microRNAs (1):
- mmu-miR-351-3p
